regulation of protein transport
Bos taurus, Gene Ontology annotations

Any process that modulates the frequency, rate or extent of the directed movement of a protein into, out of or within a cell, or between cells, by means of some agent such as a transporter or pore.

Identifier: GO:0051223
Parent terms: is a regulation of transport; is a regulation of establishment of protein localization
Regulates: regulates protein transport
Child terms with annotated genes: regulation of intracellular protein transport (63); regulation of Golgi to plasma membrane protein transport (11); regulation of protein secretion (100); positive regulation of protein transport (103); negative regulation of protein transport (54); regulation of lipoprotein transport (4); regulation of retrograde protein transport, ER to cytosol (11); regulation of ubiquitin-dependent endocytosis (1)
Aspect: biological process
Evidence codes: IEA electronic annotation; ISS sequence or structural similarity

Genes annotated directly (4):
- DNAJA1 (DnaJ heat shock protein family (Hsp40) member A1): involved in, ISS
- GAPVD1 (GTPase activating protein and VPS9 domains 1): involved in, ISS; IEA
- SNX12 (sorting nexin 12): involved in, IEA
- SNX3 (sorting nexin 3): involved in, IEA

Further genes annotated to more specific terms (187):
A0A3Q1LVG5, A0A3Q1MJG2, A0AAF6Z7L1, ABCA12, ABCC8, ABCG1, ACSL3, ADCY5, ADCY8, ADRA2A, AKAP5, AKT1, ALDH7A1, ALOX5, ANG, ANKRD1, APOD, APOE, ARF6, ARHGAP44, ATP2C1, B3GAT3, BAG3, BAIAP3, BARD1,
BLK, BRSK2, C1QTNF3, CABP1, CACNA2D1, CACNG4, CAMK1, CCL5, CD200, CDH1, CDK16, CELA2, CEP131, CEP290, CHGA, CHP1, CHP2, CLN3, CLOCK, CNST, CSK, DERL2, DERL3, DNAJC1, DNM1L,
DPH3, DRD2, DRD3, DRD4, ECT2, EDEM1, EDEM2, EFCAB7, EFNA5, EP300, ERLEC1, ERP29, F2R, F2RL1, FAM76B, FERMT1, FGG, FKBP1B, FOXO1, FRAT1, FRMD4A, G3MWX2, G6PC2, GCG, GCK,
GHRH, GHRL, GIP, GOLPH3L, GPER1, GPLD1, GSK3B, HCLS1, HDAC3, HMGCR, HNF4A, ICE1, IER3IP1, IFNG, IGF1, IL1B, IL6, INHBB, INS, IRS1, IRS2, JUP, KCNB1, KIF20B, KRT20,
LEP, LOC786363, LYPLA1, MCU, MLLT6, MLXIPL, MTNR1B, MYO18A, NDEL1, NEUROD1, NLGN2, NNAT, NR1D1, NR1H3, NR1H4, OAZ1, OAZ2, OAZ3, OPRM1, OR51E2, OS9, PARK7, PCM1, PCNT, PDX1,
PGRMC1, PICK1, PIK3R1, PIK3R2, PIM3, PKDCC, POFUT3, POFUT4, PPID, PPM1F, PPP3CB, PRKCD, PRKD1, PRR5L, PTPN1, PTPN14, PTPN22, PTPN23, RAB23, RAC1, RACK1, RBM22, RFX6, RHBDF1, RHBDF2,
RIPOR1, RSAD2, RXRA, SEPTIN8, SERGEF, SFN, SIRT4, SIRT6, SIRT7, SLC25A22, SLC9B2, SRRM3, SSTR5, SVIP, SYT7, TARDBP, TGFB1, TGFB2, TMED10, TMEM97, TPR, TRIM28, TRPM5, UBAC2, UBE2J1,
UCN3, UFM1, UHMK1, UQCC2, VAMP4, XPO4, YWHAB, YWHAE, ZC3H11A, ZC3H12A, ZFAND1, ZPR1
